Organism: Homo sapiens
Source: Enrichr library Azimuth 2023
Set type: marker genes of a cell type
Resource: https://azimuth.hubmapconsortium.org/

Genes (9):
- TEK (TEK receptor tyrosine kinase)
- FLT1 (fms related receptor tyrosine kinase 1)
- EMCN (endomucin)
- SMAD6 (SMAD family member 6)
- PLAT (plasminogen activator, tissue type)
- SHANK3 (SH3 and multiple ankyrin repeat domains 3)
- BTNL9 (butyrophilin like 9)
- PTPRB (protein tyrosine phosphatase receptor type B)
- PLPP3 (phospholipid phosphatase 3)

Gene set: Kidney-L3-Glomerular Capillary Endothelial
